Organism: Homo sapiens
Source: Human Phenotype Ontology gene annotations

Genes with this phenotype in their diseases (90):
- ACAN (aggrecan): Spondyloepiphyseal dysplasia, Kimberley type (ORPHA:93283, very frequent)
- BMPR1B (bone morphogenetic protein receptor type 1B): Fibular aplasia-complex brachydactyly syndrome (ORPHA:2639, very frequent)
- CDC45 (cell division cycle 45): Ear-patella-short stature syndrome (ORPHA:2554, very frequent)
- CDC6 (cell division cycle 6): Ear-patella-short stature syndrome (ORPHA:2554, very frequent)
- CDT1 (chromatin licensing and DNA replication factor 1): Ear-patella-short stature syndrome (ORPHA:2554, very frequent)
- CLCN7 (Cl-/H+ antiporter 7): Autosomal recessive malignant osteopetrosis (ORPHA:667, very frequent); Albers-Schönberg osteopetrosis (ORPHA:53, very frequent)
- COL2A1 (collagen type II alpha 1 chain): Stickler syndrome type 1 (ORPHA:90653, frequent)
- COL9A1 (collagen type IX alpha 1 chain): Multiple epiphyseal dysplasia due to collagen 9 anomaly (ORPHA:166002, very frequent); Autosomal recessive Stickler syndrome (ORPHA:250984, frequent)
- COL9A2 (collagen type IX alpha 2 chain): Multiple epiphyseal dysplasia due to collagen 9 anomaly (ORPHA:166002, very frequent); Autosomal recessive Stickler syndrome (ORPHA:250984, frequent)
- COL9A3 (collagen type IX alpha 3 chain): Multiple epiphyseal dysplasia due to collagen 9 anomaly (ORPHA:166002, very frequent); Autosomal recessive Stickler syndrome (ORPHA:250984, frequent)
- DDRGK1 (DDRGK domain containing 1): Spondyloepimetaphyseal dysplasia, Shohat type (ORPHA:93352, frequent)
- DUOX2 (dual oxidase 2): Familial thyroid dyshormonogenesis (ORPHA:95716, frequent)
- DUOXA2 (dual oxidase maturation factor 2): Familial thyroid dyshormonogenesis (ORPHA:95716, frequent)
- ERI1 (exoribonuclease 1): Hoxha-Aliu syndrome (OMIM:620662, 1/3)
- FBN1 (fibrillin 1): Acromicric dysplasia (ORPHA:969, occasional)
- FLNB (filamin B): Larsen syndrome (ORPHA:503, occasional)
- GDF5 (growth differentiation factor 5): Angel-shaped phalango-epiphyseal dysplasia (ORPHA:63442, very frequent); Fibular aplasia-complex brachydactyly syndrome (ORPHA:2639, very frequent)
- GMNN (geminin DNA replication inhibitor): Ear-patella-short stature syndrome (ORPHA:2554, very frequent)
- GORAB (golgin, RAB6 interacting): Geroderma osteodysplastica (ORPHA:2078, occasional)
- HESX1 (HESX homeobox 1): Hypothyroidism due to deficient transcription factors involved in pituitary development or function (ORPHA:226307, frequent)
- HPGD (15-hydroxyprostaglandin dehydrogenase): Pachydermoperiostosis (ORPHA:2796, very frequent)
- HSPG2 (heparan sulfate proteoglycan 2): Schwartz-Jampel syndrome (ORPHA:800, very frequent)
- IDUA (alpha-L-iduronidase): Hurler syndrome (ORPHA:93473, frequent)
- INPPL1 (inositol polyphosphate phosphatase like 1): Opsismodysplasia (ORPHA:2746, very frequent)
- IYD (iodotyrosine deiodinase): Familial thyroid dyshormonogenesis (ORPHA:95716, frequent)
- KIF1A (kinesin family member 1A): Hereditary sensory and autonomic neuropathy type 2 (ORPHA:970, very frequent)
- LHX3 (LIM homeobox 3): Hypothyroidism due to deficient transcription factors involved in pituitary development or function (ORPHA:226307, frequent)
- LHX4 (LIM homeobox 4): Hypothyroidism due to deficient transcription factors involved in pituitary development or function (ORPHA:226307, frequent)
- LMBR1 (limb development membrane protein 1): Isolated acheiropodia (ORPHA:931, very frequent)
- LONP1 (lon peptidase 1, mitochondrial): CODAS syndrome (ORPHA:1458, very frequent)
- LOXL3 (lysyl oxidase like 3): Autosomal recessive Stickler syndrome (ORPHA:250984, frequent)
- LTBP3 (latent transforming growth factor beta binding protein 3): Acromicric dysplasia (ORPHA:969, occasional)
- MAFB (MAF bZIP transcription factor B): Multicentric carpo-tarsal osteolysis with or without nephropathy (ORPHA:2774, occasional)
- MMP13 (matrix metallopeptidase 13): Metaphyseal anadysplasia (ORPHA:1040, very frequent); Metaphyseal chondrodysplasia, Spahr type (ORPHA:2501, frequent)
- MMP9 (matrix metallopeptidase 9): Metaphyseal anadysplasia (ORPHA:1040, very frequent)
- OCRL (OCRL inositol polyphosphate-5-phosphatase): Oculocerebrorenal syndrome of Lowe (ORPHA:534, occasional)
- ORC1 (origin recognition complex subunit 1): Ear-patella-short stature syndrome (ORPHA:2554, very frequent)
- ORC4 (origin recognition complex subunit 4): Ear-patella-short stature syndrome (ORPHA:2554, very frequent)
- ORC6 (origin recognition complex subunit 6): Ear-patella-short stature syndrome (ORPHA:2554, very frequent)
- OSTM1 (osteoclastogenesis associated transmembrane protein 1): Autosomal recessive malignant osteopetrosis (ORPHA:667, very frequent)
- PCNT (pericentrin): Microcephalic osteodysplastic primordial dwarfism type II (ORPHA:2637, very frequent)
- PCYT1A (phosphate cytidylyltransferase 1A, choline): Spondylometaphyseal dysplasia-cone-rod dystrophy syndrome (ORPHA:85167, very frequent)
- PEX1 (peroxisomal biogenesis factor 1): Infantile Refsum disease (ORPHA:772, occasional)
- PEX10 (peroxisomal biogenesis factor 10): Infantile Refsum disease (ORPHA:772, occasional)
- PEX11B (peroxisomal biogenesis factor 11 beta): Infantile Refsum disease (ORPHA:772, occasional)
- PEX12 (peroxisomal biogenesis factor 12): Infantile Refsum disease (ORPHA:772, occasional)
- PEX13 (peroxisomal biogenesis factor 13): Infantile Refsum disease (ORPHA:772, occasional)
- PEX14 (peroxisomal biogenesis factor 14): Infantile Refsum disease (ORPHA:772, occasional)
- PEX16 (peroxisomal biogenesis factor 16): Infantile Refsum disease (ORPHA:772, occasional)
- PEX19 (peroxisomal biogenesis factor 19): Infantile Refsum disease (ORPHA:772, occasional)
- PEX2 (peroxisomal biogenesis factor 2): Infantile Refsum disease (ORPHA:772, occasional)
- PEX26 (peroxisomal biogenesis factor 26): Infantile Refsum disease (ORPHA:772, occasional)
- PEX3 (peroxisomal biogenesis factor 3): Infantile Refsum disease (ORPHA:772, occasional)
- PEX5 (peroxisomal biogenesis factor 5): Infantile Refsum disease (ORPHA:772, occasional)
- PEX6 (peroxisomal biogenesis factor 6): Infantile Refsum disease (ORPHA:772, occasional)
- PEX7 (peroxisomal biogenesis factor 7): Adult Refsum disease (ORPHA:773, frequent)
- PHEX (phosphate regulating endopeptidase X-linked): X-linked hypophosphatemia (ORPHA:89936, frequent)
- PHYH (phytanoyl-CoA 2-hydroxylase): Adult Refsum disease (ORPHA:773, frequent)
- PIGL (phosphatidylinositol glycan anchor biosynthesis class L): CHIME syndrome (ORPHA:3474, frequent)
- POU1F1 (POU class 1 homeobox 1): Hypothyroidism due to deficient transcription factors involved in pituitary development or function (ORPHA:226307, frequent)
- PRDM5 (PR/SET domain 5): Brittle cornea syndrome (ORPHA:90354, occasional)
- PROP1 (PROP paired-like homeobox 1): Hypothyroidism due to deficient transcription factors involved in pituitary development or function (ORPHA:226307, frequent)
- PTH1R (parathyroid hormone 1 receptor): Blomstrand lethal chondrodysplasia (ORPHA:50945, very frequent)
- PTPN11 (protein tyrosine phosphatase non-receptor type 11): Metachondromatosis (ORPHA:2499, very frequent)
- PYCR1 (pyrroline-5-carboxylate reductase 1): Geroderma osteodysplastica (ORPHA:2078, occasional)
- RETREG1 (reticulophagy regulator 1): Hereditary sensory and autonomic neuropathy type 2 (ORPHA:970, very frequent)
- RMRP (RNA component of mitochondrial RNA processing endoribonuclease): Cartilage-hair hypoplasia (ORPHA:175, very frequent)
- RNU4ATAC (RNA, U4atac small nuclear): Lowry-Wood syndrome (ORPHA:1824, very frequent)
- RUNX2 (RUNX family transcription factor 2): Cleidocranial dysplasia (ORPHA:1452, occasional)
- SCN9A (sodium voltage-gated channel alpha subunit 9): Hereditary sensory and autonomic neuropathy type 2 (ORPHA:970, very frequent)
- SHOX (SHOX homeobox): Langer mesomelic dysplasia (ORPHA:2632, very frequent); Léri-Weill dyschondrosteosis (ORPHA:240, very frequent)
- SLC26A2 (solute carrier family 26 member 2): Diastrophic dysplasia (ORPHA:628, very frequent)
- SLC5A5 (solute carrier family 5 member 5): Familial thyroid dyshormonogenesis (ORPHA:95716, frequent)
- SLCO2A1 (solute carrier organic anion transporter family member 2A1): Pachydermoperiostosis (ORPHA:2796, very frequent)
- SMAD4 (SMAD family member 4): Myhre syndrome (ORPHA:2588, frequent)
- SMARCA2 (SWI/SNF related BAF chromatin remodeling complex subunit ATPase 2): Nicolaides-Baraitser syndrome (ORPHA:3051, occasional)
- SNX10 (sorting nexin 10): Autosomal recessive malignant osteopetrosis (ORPHA:667, very frequent)
- TBX4 (T-box transcription factor 4): Coxopodopatellar syndrome (ORPHA:1509, very frequent); 17q23.1q23.2 microdeletion syndrome (ORPHA:261279, occasional)
- TCIRG1 (T cell immune regulator 1, ATPase H+ transporting V0 subunit a3): Autosomal recessive malignant osteopetrosis (ORPHA:667, very frequent)
- TG (thyroglobulin): Familial thyroid dyshormonogenesis (ORPHA:95716, frequent)
- TGDS (TDP-glucose 4,6-dehydratase): Pierre-Robin sequence-Manzke dysostosis-clinodactyly of the index finger syndrome (ORPHA:1388, very frequent)
- TNFSF11 (TNF superfamily member 11): Autosomal recessive malignant osteopetrosis (ORPHA:667, very frequent)
- TPO (thyroid peroxidase): Familial thyroid dyshormonogenesis (ORPHA:95716, frequent)
- TREM2 (triggering receptor expressed on myeloid cells 2): Nasu-Hakola disease (ORPHA:2770, very frequent)
- TSHB (thyroid stimulating hormone subunit beta): Isolated thyroid-stimulating hormone deficiency (ORPHA:90674, frequent)
- TSHR (thyroid stimulating hormone receptor): Hypothyroidism due to TSH receptor mutations (ORPHA:90673, occasional)
- TYROBP (transmembrane immune signaling adaptor TYROBP): Nasu-Hakola disease (ORPHA:2770, very frequent)
- UFSP2 (UFM1 specific peptidase 2): Hip dysplasia, Beukes type (ORPHA:2114, very frequent)
- WNK1 (WNK lysine deficient protein kinase 1): Hereditary sensory and autonomic neuropathy type 2 (ORPHA:970, very frequent)
- ZNF469 (zinc finger protein 469): Brittle cornea syndrome (ORPHA:90354, occasional)

Further genes annotated to more specific terms (199):
DYNC2LI1, CENPE, UNC45A, FGFRL1, NANS, FGF9, CPAP, RSPRY1, PISD, FGFR2, EVC, EP300, MRPS28, CEP290, RBBP8, COL10A1, CEP295, SLC34A3, RTL1, FGFR3, CKAP2L, ARSB, EFL1, PLOD3, RINT1,
GNPTG, DHCR7, GNS, RAB33B, TTC21B, VPS35L, AIFM1, NMNAT1, DYNC2H1, SLC10A7, CANT1, GNPAT, WNT5A, NPHP1, RPL13, GUSB, VDR, CLCN5, XYLT1, WHCR, RAD21, CTBP1, MEG3, P4HB, TMEM165,
RNU6ATAC, EBP, TONSL, NSD2, MIA3, BGN, CCN2, NPHP4, EIF2AK3, NUP85, TINF2, SOX9, NEU1, ERCC6, IQCB1, SKIC3, DYM, CEP63, EVC2, DPYD, SIK3, KNSTRN, COMP, COG1, PSMD12,
COL11A1, KIF22, DVL3, CSPP1, SLC35B2, SLC2A10, KCNH1, IFT122, IHH, HOXA13, NSMCE2, NEK9, KIF7, IARS2, DYNC2I2, CDKN1C, ATP7A, GLB1, NSDHL, B3GALT6, RBSN, GDF6, COL1A1, IFT172, CYP19A1,
GPX4, VKORC1, HS2ST1, IFIH1, PAM16, KIF15, PIK3CD, PIK3R1, IFT80, CEP164, MIR140, IFT52, NPR2, PRKAR1A, ATR, PIK3C2A, IFT140, RAB23, EXTL3, PTBP1, LBR, MGP, NIN, NKX3-2, DDR2,
COL1A2, RAB3GAP2, NOG, CCN6, CEP120, LETM1, CEP152, DYNC2I1, POC1A, SLC39A13, IFT54, PLK4, DLK1, TRAIP, COG4, HSPA9, DNA2, BRF1, TREX1, SRCAP, EXT1, THRB, SALL1, BNIP1, RPS6KA3,
BPNT2, SMARCAL1, CHST3, CPLX1, ERCC8, DNAJC21, SBDS, KIAA0753, GGCX, OFD1, SLC13A1, SRP54, FN1, COL11A2, PDE4D, RET, AGPS, GALNS, CYP27B1, MATN3, INVS, WDR19, TMEM67, CDC42BPB, TRIP11,
MAP3K7, SNRPB, KIAA0586, FZD2, NPR3, POR, PDE3A, ESR1, ZMIZ1, FLNA, DVL1, SDCCAG8, CYP2R1, SIL1, ATRIP, TRPV4, TRAPPC2, TRPS1, CREBBP, NEK1, ARSL, GEMIN4, NPHP3, ADAMTSL2

Phenotype: Abnormal epiphysis morphology
An anomaly of epiphysis, which is the expanded articular end of a long bone that developes from a secondary ossification center, and which during the period of growth is either entirely cartilaginous or is separated from the shaft by a cartilaginous disk.
Identifier: HP:0005930
Synonyms: Abnormal shape of end part of bone; Abnormality of epiphysis morphology; Abnormality of the epiphyses; Anomaly of the epiphyses; Epiphyseal abnormality
Parent terms: is a Abnormal long bone morphology
Child terms with annotated genes: Epiphyseal dysplasia (31); Delayed epiphyseal ossification (43); Epiphyseal deformities of tubular bones (3); Flattened epiphysis (25); Abnormal limb epiphysis morphology (138); Absent epiphyses (22); Cone-shaped epiphysis (88); Enlarged epiphyses (15); Irregular epiphyses (25); Ivory epiphyses (9); Pseudoepiphyses (20); Small epiphyses (26); Triangular epiphysis (1); Epiphyseal stippling (41); Multinucleated giant chondrocytes in epiphyseal cartilage (1); Fragmented epiphyses (5); Abnormal vertebral epiphysis morphology (2); Splayed epiphyses (1)
